Organism: Mus musculus
Source: miEAA, miRWalk GO mature

microRNAs (12):
- mmu-miR-375-3p
- mmu-miR-758-3p
- mmu-miR-124-3p
- mmu-miR-15a-5p
- mmu-miR-425-5p
- mmu-miR-17-5p
- mmu-let-7b-5p
- mmu-mir-29a
- mmu-miR-199a-5p
- mmu-miR-297a-5p
- mmu-miR-26b-5p
- mmu-miR-340-5p

microRNA set: GO0022408 negative regulation of cell cell adhesion
